# hsa-miR-1273h-3p

Organism: Homo sapiens
Source: DIANA-TarBase v9

Targets supported by PAR-CLIP (102):
ABCA12, AP1G1, ARL3, ARPP19, ASH1L, ATXN1, BBX, BEND4, BMP2, BRD4, BRPF3, C1orf216, C21orf91, CAMSAP2, CAP1, CBLL1, CCDC186, CCDC85A, CCL3, CCND2, CCNG1, CDV3, CNST, COX6A1, CR2,
CREBRF, DAZAP2, DST, DUSP15, DUSP16, DUSP5, DYRK1A, FBXO28, FBXW2, FCMR, FYN, GRIN2A, GRINA, H2AC11, HERPUD1, HEXA, HIVEP1, HIVEP2, HMCES, HMG20A, HSP90AA1, INTS7, INTS8, IP6K1, IRF2,
ITSN2, KCNK15, KCTD20, KMT2E, LATS2, LGALS8, LNPEP, LYST, MAP2K2, MAP9, MARCKSL1, MCCC2, MMP27, MRPS21, NAA16, NCKAP1, NR3C1, NUP160, NXPH4, PARD6B, PCF11, PHF19, PPIF, PSMD6, RAB3GAP1,
RALGAPA2, RAP1A, RCOR1, REC114, RETREG3, RNF11, RPRD1A, RPS11, RPS28, SBNO1, SEMA4C, SH3PXD2A, SLAMF1, SLC16A3, SLC25A40, SPOPL, SYPL1, THUMPD3, TMEM167B, TNNT2, TNRC6B, TRAPPC12, TTF2, TTLL5, UBR4,
VPS54, ZNF148
